# BL2747 (C1D)

Organism: Homo sapiens
Source: Harmonizome dataset NURSA Protein Complexes
Set type: protein complex
Association: protein-protein complex associations by identification of protein in complex recovered using IP-MS
Measurement: protein complex by immuno-precipitation followed by mass spectrometry

Genes (156):
RPS18, EXOSC4, ARHGAP17, RHBDF2, LMNA, PCMT1, RPL8, MUC2, HSP90AB1, TUBB4B, LRRK2, RPS28, RPS26, NUMA1, CDC5L, ACTB, EIF4A1, EPB42, EXOSC10, RPLP2, H4C1, HNRNPU, TIMELESS, NPM1, RPS3,
CCDC106, RPL18, ARL1, HNRNPK, SEC13, SLTM, RBBP4, RBM39, PRDX1, H2AC14, AHNAK, RBM7, RPL24, MTA3, TCOF1, RFC5, SNRPD2, RPS4X, DDX21, NANS, EXOSC9, TUBA4A, H2BC3, RUVBL2, HSPA1L,
RPS14, RPL23A, SAR1B, WDR36, RBM25, MPHOSPH6, RPL28, NDRG1, RPL7, EXOSC2, SEPTIN7, RPS6, HSPA8, RAB10, RPL26, RGS7, RPL4, ANLN, RPL31, RPL34, NUCLEOLIN, EXOSC8, SYNCRIP, SRSF7, RPS3A,
SEPTIN9, HSPA1A, UBE3B, PCBP2, MIOS, ZNF197, MATR3, RPS5, RPS11, RPL13A, PARP1, SRP9, RFC2, TOP2A, SH2D7, RPS25, ABCB4, U2AF1, MCF2L, ZCCHC8, RPL13, DDX5, TARDBP, EXOSC3, MTREX,
RPL7A, RPS13, PWP2, RPS8, ZFC3H1, GTF2IRD2, FIS1, RFC4, RPS29, RPS20, BYSL, TUBA1C, EXOSC1, RPS16, RPL19, EXOSC7, RPS10, LONP1, RPL14, RAVER1, RPL35A, CLCF1, KIF22, RUVBL1, RPS15A,
WDR3, RPLP0, HSPA5, RPL21, EEF1A1, SCG2, TUBB, DDX39A, DCD, RPLP1, RPS9, EXOSC5, TRIM21, RPS19, RPL11, C1D, SEH1L, EXOSC6, HSPB1, DSP, DHX37, ACTL6A, WDR24, SMARCC1, PCBP1,
PDS5A, ZC3H18, TBL3, H1-2, WDR59, APOE
